Organism: Homo sapiens
Source: ChEA3 tissue library, osteoblast
Content: genes co-expressed with the factor in samples of this tissue

Co-expressed genes (300):
AQP12B, AC009474.1, RPL5P7, KIF1C, MC2R, ABC7-481722F1.1, AC004006.2, AC005626.3, AC007568.1, AC011233.2, AC068831.12, AC073143.1, AC079776.6, AC093698.4, AC104843.4, AC130464.1, AC144838.3, AF003529.2, AF146191.8, AF238378.7, AFM, AGGF1P7, AL133247.3, AL591704.9, AP000350.7,
AP000648.6, APOBEC1, ARL2BPP7, ACNATP, BIRC8, BNIP3P31, C1QBPP1, CARTPT, CATSPER4, CCT4P1, CEACAM4, CH17-118O6.4, CH17-223I5.1, CHEK2P3, CLEC6A, CLRN2, CT45A2, CT45A8, CTA-150C2.20, CTB-23I7.2, CTBP2P1, CTC-360J11.6, CTC-447K7.1, CTC-457E21.7, CTC-499B15.1,
CTD-2017D15.1, CTD-2151A2.3, CTD-2267G17.2, CTD-2343P13.1, CTD-2355J17.2, CTHRC1P1, CUL4AP1, CYCSP44, CYP2AC1P, CYP4F10P, DEFA4, DEFB121, DUX4L8, EIF5P2, ELK2AP, ELL2P3, EXOGP1, FGF3, FXYD6P2, GAPDHP26, GHC-1077H7.2, MAS1LP2, GS1-164F24.1, GS1-388B5.6, GS1-466O4.2,
GU182343.1, GU182353.1, GZMOP, HBBP1, HIGD1AP15, HINT2P1, H2BC1, H2BC2P, HMGB1P15, HMGB1P32, HMGN2P21, HNRNPMP2, HOMER2P2, HSPA8P17, HSPE1P24, IGHEP1, IGHV1-24, IGHV3-20, IGHV3-36, IGHV3-71, IGHV4-61, IGHV7-27, IGHVII-44-2, IGHVII-60-1, IGHVIII-2-1,
IGKV1D-16, IGKV2-19, IGKV2-38, IGKV2D-29, IGKV2OR2-2, IGKV2OR2-7, IGKV2OR2-7D, IGKV2OR2-8, IGKV3-31, IGKV3D-11, IGKV3D-25, IGKV3OR2-5, IGKV5-2, IGKV6D-41, IGLJ5, IGLV2-11, IGLV3-13, IGLV3-24, IGLV3-30, IGLV3-31, IGLV7-35, JKAMPP1, KB-1247B1.1, KRT128P, KRT8P30,
KRT8P37, KRTAP10-13P, KRTAP21-3, KRTAP24-1, KRTAP5-14P, KRTAP6-3, KSR1P1, LARP7P4, LCE1A, LIPT1P1, LL0XNC01-177E8.2, LL22NC03-23C6.15, LL22NC03-48A11.14, LSM6P2, LY6G6F, LYPLA1P1, LYZL4, MAGEB16, MAGEB5, MARK2P13, MAS1L, MBD3L1, MED28P8, MTCO1P17, MTCO2P5,
MTND2P23, MTND3P9, NEFMP1, NIP7P1, NIPA2P2, NUP58P1, OR10AK1P, OR10D4P, OR10H4, OR10S1, OR12D1, OR13C8, OR13K1P, OR1D5, OR1S1, OR2B4P, OR2H1, OR2H5P, OR3A4P, OR4A46P, OR4C1P, OR4C9P, OR4E2, OR51A9P, OR51F3P,
OR52J1P, OR52N5, OR5AN1, OR5AR1, OR5G4P, OR5M14P, OR5T2, OR6C3, OR6C6, OR6C68, OR6C71P, OR6K2, OR6P1, OR7E10P, OR7E140P, OR8C1P, OR8I4P, OR9G2P, OR9I1, OR9K1P, OR9R1P, PABPC1L2B, PCNAP4, PEBP1P3, PGBD4P6,
PGLYRP3, PHOX2B, PIGCP2, PLA2G12AP2, PRAMEF32P, PRAMEF5, PRM2, PSMB7P1, PYY3, RAB28P2, RAC1P7, RAET1M, RBM43P1, RD3L, RNASE12, RP1-106C24.1, RP1-127L4.10, RP1-13D10.5, RP1-154J13.3, RP1-203C2.4, RP1-20I3.3, RP1-232L24.5, RP1-253B10.2, RP1-298M8.1, RP1-85D24.2,
RP11-1082I11.2, RP11-1137G4.4, RP11-118M12.2, RP11-1267H10.3, RP11-12D5.2, RP11-1315F8.2, RP11-133L14.2, RP11-142C4.5, RP11-143N13.3, RP11-146P2.1, RP11-167P23.4, RP11-169E6.3, RP11-170L9.1, RP11-183E24.1, RP11-184C23.1, RP11-186O14.7, RP11-213N20.1, RP11-215H18.5, RP11-231E6.3, RP11-26H16.4, RP11-272G22.2, RP11-281B1.2, RP11-283C24.2, RP11-286H14.1, RP11-294C11.9,
RP11-298E10.1, RP11-2P2.1, RP11-312J18.7, RP11-313H3.1, RP11-313I2.13, RP11-315O8.1, RP11-321E2.12, RP11-323C15.1, RP11-332G1.1, RP11-339A11.1, RP11-348M3.6, RP11-351E7.2, RP11-351N4.4, RP11-352B15.5, RP11-358N4.6, RP11-359P18.7, RP11-362A1.2, RP11-374I15.1, RP11-388E23.4, RP11-38O23.7, RP11-399D15.1, RP11-401G5.1, RP11-417P24.1, RP11-419C19.3, RP11-419M24.2,
RP11-424E7.6, RP11-432M8.7, RP11-434J24.3, RP11-455J15.1, RP11-457K10.2, RP11-463J7.1, RP11-468N14.09, RP11-471G13.5, RP11-478H13.4, RP11-496D1.2, RP11-498M14.1, RP11-511I11.2, RP11-51C14.1, RP11-51I5.1, RP11-547L9.1, RP11-548K12.11, RP11-548K12.12, RP11-552J9.13, RP11-555K2.1, RP11-558F24.2, RP11-578F21.13, RP11-585F1.8, RP11-587P21.1, RP11-5N11.1, RP11-605P22.1

Transcription factor: MECOM (MDS1 and EVI1 complex locus)
